Organism: Xenopus tropicalis
Source: Alliance of Genome Resources disease annotations
Evidence codes: IEA electronic annotation

Associated genes (9):
- cyb5r3 (cytochrome b5 reductase 3): implicated via orthology, IEA based on CYB5R3 (Hsa), T05H4.4 (Cel)
- hbe1.2 (hemoglobin subunit epsilon gene 2): implicated via orthology, IEA based on HBB (Hsa)
- cyb5a (cytochrome b5 type A (microsomal)): implicated via orthology, IEA based on CYB5A (Hsa)
- cyb5r2 (cytochrome b5 reductase 2): implicated via orthology, IEA based on T05H4.4 (Cel)
- LOC101735171 (hemoglobin subunit beta-2): implicated via orthology, IEA based on HBB (Hsa)
- hbg2 (hemoglobin subunit gamma 2): implicated via orthology, IEA based on HBB (Hsa)
- hbe1 (hemoglobin subunit epsilon 1): implicated via orthology, IEA based on HBB (Hsa)
- hba1 (hemoglobin subunit alpha 1): implicated via orthology, IEA based on HBA1 (Hsa)
- XB5745823 (uncharacterized XB5745823): implicated via orthology, IEA based on HBB (Hsa)

Disease: methemoglobinemia
The presence of methemoglobin in the blood, resulting in cyanosis. A small amount of methemoglobin is present in the blood normally, but injury or toxic agents convert a larger proportion of hemoglobin into methemoglobin, which does not function reversibly as an oxygen carrier. Methemoglobinemia may be due to a defect in the enzyme NADH methemoglobin reductase (an autosomal recessive trait) or to an abnormality in hemoglobin M (an autosomal dominant trait). (Dorland, 27th ed)
Identifier: DOID:10783
Synonyms: methemoglobinemias
Parent terms: is a hemoglobinopathy
Child terms with annotated genes: methemoglobinemia and ambiguous genitalia (1)
